plasma membrane phospholipid scrambling (GO:0017121)
Homo sapiens, miEAA, GO Annotations indirect mature

microRNAs (126):
- hsa-miR-431-5p
- hsa-miR-1200
- hsa-miR-146a-3p
- hsa-miR-301a-5p
- hsa-miR-15b-5p
- hsa-miR-3150b-3p
- hsa-miR-4421
- hsa-miR-574-5p
- hsa-miR-6881-3p
- hsa-miR-15a-3p
- hsa-miR-1224-5p
- hsa-miR-6780a-3p
- hsa-miR-3661
- hsa-miR-150-5p
- hsa-miR-130b-5p
- hsa-miR-99a-5p
- hsa-miR-6731-3p
- hsa-miR-615-3p
- hsa-miR-33a-3p
- hsa-miR-506-5p
- hsa-miR-6820-3p
- hsa-miR-182-5p
- hsa-miR-500b-3p
- hsa-miR-103a-3p
- hsa-miR-16-5p
- hsa-miR-3167
- hsa-miR-378a-5p
- hsa-miR-6818-3p
- hsa-miR-627-3p
- hsa-miR-3183
- hsa-miR-6880-3p
- hsa-miR-8055
- hsa-miR-1304-5p
- hsa-miR-216b-5p
- hsa-miR-4757-5p
- hsa-miR-1178-3p
- hsa-miR-578
- hsa-miR-4326
- hsa-miR-382-5p
- hsa-miR-6778-3p
- hsa-miR-26a-2-3p
- hsa-miR-218-5p
- hsa-miR-6858-5p
- hsa-miR-6867-5p
- hsa-miR-520g-3p
- hsa-miR-6833-3p
- hsa-miR-186-3p
- hsa-miR-6878-3p
- hsa-miR-7110-3p
- hsa-miR-6809-3p
- hsa-miR-5704
- hsa-miR-4768-5p
- hsa-miR-4682
- hsa-miR-3191-5p
- hsa-miR-6873-3p
- hsa-miR-26a-1-3p
- hsa-miR-6821-3p
- hsa-miR-526b-5p
- hsa-miR-30d-5p
- hsa-miR-520h
- hsa-miR-6895-3p
- hsa-miR-631
- hsa-miR-132-3p
- hsa-miR-5701
- hsa-miR-124-3p
- hsa-miR-30b-5p
- hsa-miR-3934-3p
- hsa-miR-3908
- hsa-miR-1295b-3p
- hsa-miR-301b-5p
- hsa-miR-10a-5p
- hsa-miR-4753-3p
- hsa-miR-764
- hsa-miR-3921
- hsa-miR-7855-5p
- hsa-miR-149-5p
- hsa-miR-4312
- hsa-miR-203b-3p
- hsa-miR-4324
- hsa-miR-640
- hsa-miR-4635
- hsa-miR-30c-5p
- hsa-miR-4784
- hsa-miR-6744-3p
- hsa-miR-6790-3p
- hsa-miR-1267
- hsa-miR-218-1-3p
- hsa-miR-6769b-3p
- hsa-miR-4680-5p
- hsa-miR-7111-3p
- hsa-miR-4762-5p
- hsa-miR-129-5p
- hsa-miR-4524b-3p
- hsa-miR-495-5p
- hsa-miR-1324
- hsa-miR-9-3p
- hsa-miR-7158-3p
- hsa-let-7a-5p
- hsa-miR-192-5p
- hsa-miR-367-5p
- hsa-miR-593-3p
- hsa-miR-3934-5p
- hsa-miR-1288-5p
- hsa-miR-6817-3p
- hsa-miR-30e-5p
- hsa-miR-3620-3p
- hsa-miR-3121-3p
- hsa-miR-335-5p
- hsa-miR-4653-5p
- hsa-miR-892c-5p
- hsa-miR-3915
- hsa-miR-5699-3p
- hsa-miR-30a-5p
- hsa-miR-6888-5p
- hsa-miR-544b
- hsa-miR-186-5p
- hsa-miR-18a-3p
- hsa-miR-125a-3p
- hsa-miR-520f-5p
- hsa-miR-425-5p
- hsa-miR-4717-5p
- hsa-miR-4689
- hsa-miR-3164
- hsa-miR-876-5p
- hsa-miR-628-5p
- hsa-miR-4723-3p
